mucoepidermoid carcinoma cell
Homo sapiens, Harmonizome dataset TISSUES Curated Tissue Protein Expression Evidence Scores

Mucoepidermoid carcinoma (MEC) is the most common primary salivary gland-type tumour of the lung. It arises from the excretory ducts of the bronchial mucosa. (BRENDA Tissue and Enzyme Source Ontology, BTO_0005264)

Set type: tissue
Association: protein-tissue associations by integrating evidence from manual literature curation
Measurement: association by literature curation

Genes (9):
CDH1, EMC8, FGFBP1, FGFBP2, JUP, LIMK1, MS4A3, MYD88, TRPT1
